Gene set: Rarely/never worked with asbestos 22612 0
Species: Homo sapiens
Database: Enrichr library UK Biobank GWAS v1
Set type: genes mapped to variants associated with a trait
Resource: https://www.ukbiobank.ac.uk/tag/gwas/

Genes (170):
ADAM12, ADAM18, ADAMTS12, ADGRA3, AGGF1, AJAP1, ALDH1B1, ALG10B, AMOTL1, AMY1C, ANK1, ANK3, ARHGAP20, ARSJ, ATXN3L, BABAM2, BRINP3, C1GALT1, C1RL, C4orf33, C5orf58, CAMK4, CASP12, CAVIN4, CBFA2T3,
CBLL2, CDH15, CDH7, CEACAM19, CELF4, CLVS2, CNTN5, COL17A1, COL22A1, CSTF2T, CUX1, DAO, DDX18, DIAPH2, DICER1, DLG2, DMD, DNAI3, DNM3, DSP, DYNC2H1, ECT2L, EDIL3, EFCAB3, EIF3H,
EIPR1, ELOVL6, ERBB4, ESRRG, EXOC2, EYS, FAM181B, FAM47A, FAM47B, FBXO25, FGF16, FGF3, FIGN, FKBP1C, FMN2, FMR1NB, FRK, FRY, FSTL5, GATA5, GNG2, GOLIM4, GPLD1, GPR26, GPRC6A,
GUCY1A1, HS1BP3, IPO11, IRX4, ITSN1, JRKL, KCNC4, KCNE1, KCNQ1, KHDRBS2, KLLN, KPNA2, KRAS, LHFPL3, LINC02902, LINC03041, LMX1B, LRATD1, LRRTM3, LRRTM4, LY86, MAGI2, MARCHF1, MC4R, MCPH1,
MDN1, MFAP3L, MGAT5, MPDZ, MPHOSPH6, MPO, MPRIP, MRPL23, MRPL39, MYOCD, NBAS, NKAIN2, NLGN1, NOVA1, NRP1, NTRK2, OR5K2, OTOP1, PIK3C3, POLD3, PPP1R9A, PRKCQ, PRMT6, PROM1, PRR15,
PSD3, PTPRT, RFX8, RPL17-C18orf32, SCNM1, SEL1L2, SERPINB12, SFRP2, SH3BP5, SHOC1, SHROOM3, SLC17A5, SLC25A52, SLC7A7, SLCO2A1, SLITRK5, SNAP47, SRR, SSR2, TBC1D12, TCF12, TCL1A, TDRD15, TMEM114, TMEM132B,
TMEM270, TRAPPC11, TRIM37, TSLIG3A, TTC7A, UQCRFS1, UTP25, VIT, VRK1, VSTM2A, WWOX, XKR4, YEATS4, ZC3H3, ZMIZ2, ZNF365, ZNF423, ZNF510, ZNF595, ZNF845
